# spermatogenic failure 64

Organism: Homo sapiens
Source: GenCC gene-disease validity submissions

Genes (1):
- FBXO43 (F-box protein 43): limited (unknown, Labcorp Genetics (formerly Invitae)) PMID:25363768 PMID:30878252

Identifier: MONDO:0030522
